# Darglitazone

Organism: Homo sapiens
Source: DSigDB
Evidence: PubChem bioassay activity

Targets (1):
- NFE2L2 (NFE2 like bZIP transcription factor 2): Potency 13.3322 uM; Ratio Potency (uM) 18.8322 uM
